Amides
Homo sapiens, Harmonizome dataset CTD Gene-Chemical Interactions

An amide is a derivative of an oxoacid RkE(=O)l(OH)m (l =/= 0) in which an acidic hydroxy group has been replaced by an amino or substituted amino group. (Chemical Entities of Biological Interest Ontology, CHEBI_32988)

Link: http://ctdbase.org/detail.go?type=chem&acc=D000577
Set type: chemical
Association: gene-chemical associations by manual literature curation
Measurement: association by literature curation

Genes (7):
- TP53 (tumor protein p53)
- TRPV1 (transient receptor potential cation channel subfamily V member 1)
- TSPO (translocator protein)
- CNR2 (cannabinoid receptor 2)
- GSTP1 (glutathione S-transferase pi 1)
- NFE2L2 (NFE2 like bZIP transcription factor 2)
- NR1I2 (nuclear receptor subfamily 1 group I member 2)
